Organism: Candida albicans SC5314
Source: Candida Genome Database phenotype annotations

Genes whose perturbation gives this phenotype (2):
- CST5 (Cst5p): null, homozygous diploid, classical genetics, alpha pheromone response assay PMID:21249169
- FAR1 (cyclin-dependent protein serine/threonine kinase inhibiting protein): null, homozygous diploid, classical genetics, alpha factor, does not arrest or undergo morphological changes PMID:18346117

Phenotype: pheromone-induced cell cycle arrest: absent
Arrest of the cell cycle that occurs in response to the presence of mating pheromones from cells of the opposite mating type.
